positive regulation of xenobiotic detoxification by transmembrane export across the plasma membrane
Bos taurus, Gene Ontology annotations

Any process that activates or increases the frequency, rate or extent of xenobiotic transmembrane export. A xenobiotic is a compound foreign to the organism exposed to it. It may be synthesized by another organism (like ampicilin) or it can be a synthetic chemical.

Identifier: GO:1905701
Parent terms: is a positive regulation of transmembrane transport; is a positive regulation of response to stimulus; is a regulation of xenobiotic detoxification by transmembrane export across the plasma membrane
Regulates: positively regulates xenobiotic detoxification by transmembrane export across the plasma membrane
Aspect: biological process
Evidence codes: ISS sequence or structural similarity

Genes annotated directly (1):
- PIM1 (Pim-1 proto-oncogene, serine/threonine kinase): involved in, ISS
